# melanocortin receptor binding

Organism: Mus musculus
Source: Gene Ontology annotations
Aspect: molecular function
Evidence codes: IBA biological aspect of ancestor; IPI physical interaction

Binding to a melanocortin receptor.

Genes annotated directly (1):
- a (nonagouti): enables, IPI with Mc1r (has input Mc1r) PMID:9454589; IBA

Further genes annotated to more specific terms (4):
Mrap, Agrp, Mrap2, Pomc

Identifier: GO:0031779
Parent terms: is a neuropeptide receptor binding
Child terms with annotated genes: corticotropin hormone receptor binding (2); type 3 melanocortin receptor binding (5); type 4 melanocortin receptor binding (5); type 5 melanocortin receptor binding (3); type 1 melanocortin receptor binding (5)
